Organism: Homo sapiens
Source: miEAA, miRWalk Diseases mature

microRNAs (1):
hsa-miR-143-3p

microRNA set: Chromosome Deletion
